Organism: Homo sapiens
Source: miEAA, miRPathDB GO Biological process mature

microRNAs (5):
- hsa-miR-126-3p
- hsa-miR-196b-5p
- hsa-miR-448
- hsa-miR-451a
- hsa-miR-200c-3p

microRNA set: ion transport
